Transcription factor: SPT10 (Spt10p)
Species: Saccharomyces cerevisiae
Database: TFLink, small-scale evidence

Targets (5):
- SER3 (phosphoglycerate dehydrogenase SER3): northern blot [Yeastract]; PMID 24170807, 16291644
- ATG8 (ubiquitin-like protein ATG8): western blot [Yeastract]; PMID 24170807, 26649943
- ATG32 (mitophagy protein ATG32): reverse transcription pcr [Yeastract]; PMID 24170807, 26649943
- ATG9 (autophagy protein ATG9): western blot [Yeastract]; PMID 24170807, 26649943
- ATG14 (Atg14p): reverse transcription pcr [Yeastract]; PMID 24170807, 26649943
